# PMC5712254 F1

Organism: Homo sapiens
Source: Enrichr library PFOCR Pathways 2023
Set type: genes read from a pathway figure of a published paper
Resource: https://pfocr.wikipathways.org/

Genes (11):
- G6PD (glucose-6-phosphate dehydrogenase)
- G6PDX
- GLS (glutaminase)
- HK2 (hexokinase 2)
- MTOR (mechanistic target of rapamycin kinase)
- PDK1 (pyruvate dehydrogenase kinase 1)
- PFKP (phosphofructokinase, platelet)
- PGD (phosphogluconate dehydrogenase)
- PHGDH (phosphoglycerate dehydrogenase)
- RICTOR (RPTOR independent companion of MTOR complex 2)
- RPIA (ribose 5-phosphate isomerase A)

Study: PMC5712254
